Gene list: eicosapentaenoate biosynthesis
Species: Homo sapiens
Database: Harmonizome dataset HumanCyc Pathways
Set type: pathway
Association: protein-pathway associations from curated pathways
Measurement: association by literature curation

Genes (13):
- ACOT1 (acyl-CoA thioesterase 1)
- ACSL1 (acyl-CoA synthetase long chain family member 1)
- ACSL3 (acyl-CoA synthetase long chain family member 3)
- ACSL4 (acyl-CoA synthetase long chain family member 4)
- ACSL5 (acyl-CoA synthetase long chain family member 5)
- ACSL6 (acyl-CoA synthetase long chain family member 6)
- ACSM1 (acyl-CoA synthetase medium chain family member 1)
- ACSM3 (acyl-CoA synthetase medium chain family member 3)
- ACSM4 (acyl-CoA synthetase medium chain family member 4)
- ACSM5 (acyl-CoA synthetase medium chain family member 5)
- ACSM6 (acyl-CoA synthetase medium chain family member 6)
- FADS1 (fatty acid desaturase 1)
- FADS2 (fatty acid desaturase 2)
